Organism: Homo sapiens
Source: miEAA, miRTarBase mature

microRNAs (22):
hsa-miR-10a-5p, hsa-miR-10b-5p, hsa-miR-1266-3p, hsa-miR-1305, hsa-miR-132-3p, hsa-miR-1323, hsa-miR-153-5p, hsa-miR-193b-3p, hsa-miR-212-3p, hsa-miR-26b-5p, hsa-miR-335-3p, hsa-miR-3662, hsa-miR-3671, hsa-miR-4729, hsa-miR-4762-5p, hsa-miR-548o-3p, hsa-miR-5696, hsa-miR-607, hsa-miR-6732-3p, hsa-miR-676-5p, hsa-miR-6883-3p, hsa-miR-92a-3p

microRNA set: ALKBH4
